# HODGKIN'S AND NON-HODGKIN'S LYMPHOMA

Organism: Homo sapiens
Source: DisGeNET, all sources
Class: Neoplastic Process

Score below 0.1, mostly text-mined (17):
GSTT1, TP53, RTEL1, FAS, BCR, CD44, FLT3LG, GSTP1, IL6, ITK, KRT18, MAOA, NBN, NODAL, PAX5, SOAT1, NLRP2

UMLS: C0334619
